Organism: Homo sapiens
Source: HGNC gene groups

Members (17):
- TXNDC5
- TXNDC16
- TXNDC15
- TMX3 (thioredoxin related transmembrane protein 3)
- ERP44 (endoplasmic reticulum protein 44)
- TXNDC12
- TXNDC9
- PDIA6 (protein disulfide isomerase family A member 6)
- NME9 (NME/NM23 family member 9)
- TXNDC17
- TXNDC8
- NME8 (NME/NM23 family member 8)
- TMX4 (thioredoxin related transmembrane protein 4)
- TMX1 (thioredoxin related transmembrane protein 1)
- TMX2 (thioredoxin related transmembrane protein 2)
- TXNDC2
- TXNDC11

Gene group: Thioredoxin domain containing  (TXNDC)
Identifier: HGNC group 1883
